# endoplasmic reticulum tubular network

Organism: Candidozyma auris
Source: Gene Ontology annotations
Aspect: cellular component
Evidence codes: IEA electronic annotation

A subcompartment of the endoplasmic reticulum consisting of tubules having membranes with high curvature in cross-section.

Genes annotated directly (1):
- B9J08_003360: located in, IEA

Further genes annotated to more specific terms (7):
B9J08_002807 B9J08_002819 B9J08_003612 B9J08_004182 B9J08_004938 B9J08_005283 ERG11

Identifier: GO:0071782
Synonyms: ER tubular network
Parent terms: is a endoplasmic reticulum subcompartment
Child terms with annotated genes: cortical endoplasmic reticulum (8)
